LINC01915
Homo sapiens, Enrichr library lncHUB lncRNA Co-Expression

Set type: genes whose expression correlates most with the named gene across public RNA-seq samples
Resource: https://amp.pharm.mssm.edu/lnchub/

Genes (100):
- TMEM119 (transmembrane protein 119)
- JDP2 (Jun dimerization protein 2)
- MFAP4 (microfibril associated protein 4)
- DPT (dermatopontin)
- SIGLEC1 (sialic acid binding Ig like lectin 1)
- FBLN2 (fibulin 2)
- ADGRD1 (adhesion G protein-coupled receptor D1)
- HSPA12B (heat shock protein family A (Hsp70) member 12B)
- HRH1 (histamine receptor H1)
- VEGFD (vascular endothelial growth factor D)
- PRRG3 (proline rich and Gla domain 3)
- SGCG (sarcoglycan gamma)
- ADAMTS5 (ADAM metallopeptidase with thrombospondin type 1 motif 5)
- F13A1 (coagulation factor XIII A chain)
- COL6A6 (collagen type VI alpha 6 chain)
- DCN (decorin)
- CD209 (CD209 molecule)
- MFAP5 (microfibril associated protein 5)
- RAB3IL1 (RAB3A interacting protein like 1)
- ZNF521 (zinc finger protein 521)
- OSR2 (odd-skipped related transciption factor 2)
- LPAR1 (lysophosphatidic acid receptor 1)
- FBN1 (fibrillin 1)
- SH3D19 (SH3 domain containing 19)
- EPB41L2 (erythrocyte membrane protein band 4.1 like 2)
- LOXL1 (lysyl oxidase like 1)
- CSF1 (colony stimulating factor 1)
- EBF2 (EBF transcription factor 2)
- VASH2 (vasohibin 2)
- WNT10B (Wnt family member 10B)
- UBTD2 (ubiquitin domain containing 2)
- MARCHF3 (membrane associated ring-CH-type finger 3)
- CD248 (CD248 molecule)
- LRRC17 (leucine rich repeat containing 17)
- TWIST2 (twist family bHLH transcription factor 2)
- GAS1 (growth arrest specific 1)
- CALHM2 (calcium homeostasis modulator family member 2)
- RECK (reversion inducing cysteine rich protein with kazal motifs)
- MS4A4A (membrane spanning 4-domains A4A)
- ACVRL1 (activin A receptor like type 1)
- TNXB (tenascin XB)
- CD14 (CD14 molecule)
- EBF1 (EBF transcription factor 1)
- OLFML2B (olfactomedin like 2B)
- MEDAG (mesenteric estrogen dependent adipogenesis)
- SCARA5 (scavenger receptor class A member 5)
- MYMX (myomixer, myoblast fusion factor)
- CLMP (CXADR like cell adhesion molecule)
- GSN (gelsolin)
- CD163L1 (CD163 molecule like 1)
- LMX1A (LIM homeobox transcription factor 1 alpha)
- GPX8 (glutathione peroxidase 8 (putative))
- DDR2 (discoidin domain receptor tyrosine kinase 2)
- OR4D10 (olfactory receptor family 4 subfamily D member 10)
- CALHM5 (calcium homeostasis modulator family member 5)
- DOK1 (docking protein 1)
- ANGPTL2 (angiopoietin like 2)
- RNASE1 (ribonuclease A family member 1, pancreatic)
- PI16 (peptidase inhibitor 16)
- UBTFL1 (upstream binding transcription factor like 1)
- OR6K2 (olfactory receptor family 6 subfamily K member 2)
- FOLR2 (folate receptor beta)
- EBF3 (EBF transcription factor 3)
- MAP1LC3C (microtubule associated protein 1 light chain 3 gamma)
- LYVE1 (lymphatic vessel endothelial hyaluronan receptor 1)
- MXRA5 (matrix remodeling associated 5)
- PAMR1 (peptidase domain containing associated with muscle regeneration 1)
- FAM180B (family with sequence similarity 180 member B)
- CCIN (calicin)
- FSTL1 (follistatin like 1)
- PTGIS (prostaglandin I2 synthase)
- SNX7 (sorting nexin 7)
- MYRFL (myelin regulatory factor like)
- CLEC3B (C-type lectin domain family 3 member B)
- C1QTNF2 (C1q and TNF related 2)
- OLFML3 (olfactomedin like 3)
- POGLUT3 (protein O-glucosyltransferase 3)
- EXOSC7 (exosome component 7)
- GRK5 (G protein-coupled receptor kinase 5)
- MMP2 (matrix metallopeptidase 2)
- PCDH18 (protocadherin 18)
- ADAMTS14 (ADAM metallopeptidase with thrombospondin type 1 motif 14)
- PLAC9 (placenta associated 9)
- LXN (latexin)
- LAMA2 (laminin subunit alpha 2)
- FGD5 (FYVE, RhoGEF and PH domain containing 5)
- HTRA3 (HtrA serine peptidase 3)
- AXL (AXL receptor tyrosine kinase)
- ABCA9 (ATP binding cassette subfamily A member 9)
- MRC2 (mannose receptor C-type 2)
- PMP22 (peripheral myelin protein 22)
- C17orf58 (chromosome 17 open reading frame 58)
- SRPX (sushi repeat containing protein X-linked)
- TRAM2 (translocation associated membrane protein 2)
- ROR1 (ROR family WNT receptor 1)
- FGF16 (fibroblast growth factor 16)
- EMILIN2 (elastin microfibril interfacer 2)
- PCOLCE2 (procollagen C-endopeptidase enhancer 2)
- DENND2A (DENN domain containing 2A)
- ISLR (immunoglobulin superfamily containing leucine rich repeat)
